deacylase activity
Aspergillus nidulans FGSC A4, Gene Ontology annotations

Catalysis of the reaction: R-CO-X + H2O = R-COOH + HX, hydrolysis of an acyl group or groups from a substrate molecule.

Identifier: GO:0160215
Parent terms: is a catalytic activity
Child terms with annotated genes: aminoacyl-tRNA deacylase activity (8); acyl-CoA hydrolase activity (11); deacetylase activity (17); NAD-dependent protein lysine deacylase activity (5)
Aspect: molecular function
Evidence codes: IBA biological aspect of ancestor

Genes annotated directly (1):
- bst1: enables, IBA

Further genes annotated to more specific terms (36):
- ala1
- AN10449
- AN11873
- AN1226
- AN7461
- ANIA_00049 (PIG-L family deacetylase)
- ANIA_00160 (chitin deacetylase CDA4)
- ANIA_00705 (isoleucine--tRNA ligase ILS1)
- ANIA_00868 (acyl-CoA thioesterase)
- ANIA_01428 (N-acetylglucosamine-6-phosphate deacetylase)
- ANIA_01782 (SIR2 family NAD-dependent protein deacylase)
- ANIA_01834 (uncharacterized protein)
- ANIA_01852 (chitin deacetylase)
- ANIA_03599 (thioesterase family protein)
- ANIA_03702 (leucine--tRNA ligase CDC60)
- ANIA_03824 (phenylalanine--tRNA ligase subunit alpha)
- ANIA_04584 (D-tyrosyl-tRNA(Tyr) deacylase)
- ANIA_04823 (polysaccharide deacetylase family protein)
- ANIA_06526 (leucine--tRNA ligase NAM2)
- ANIA_06844 (mitochondrial 37S ribosomal mS47 domain-containing protein)
- ANIA_07019 (histone deacetylase hosB)
- ANIA_07356 (acyl-CoA thioesterase)
- ANIA_08220 (uncharacterized protein)
- ANIA_08908 (uncharacterized protein)
- ANIA_08933 (uncharacterized protein)
- ANIA_09380 (chitin deacetylase)
- ANIA_10195 (valine--tRNA ligase)
- ANIA_10393 (isoleucine--tRNA ligase ISM1)
- ANIA_10552 (putative acyl-CoA thioester hydrolase)
- ANIA_10738 (PaaI family thioesterase)
- ANIA_11027 (uncharacterized protein)
- ANIA_11067 (putative SIR2 family histone deacetylase)
- coaT (acetyl-CoA hydrolase ACH1)
- hdaA (histone deacetylase HDA1)
- hosA (histone deacetylase HOS2)
- rpdA (histone deacetylase RPD3)
